acrocallosal syndrome
Rattus norvegicus, Rat Genome Database disease ontology annotations

A syndrome that is an autosomal recessive disorder, which is characterized by corpus callosum agenesis, polydactyly, multiple dysmorphic features, motor and mental retardation.

Identifier: DOID:9250
Synonyms: ACLS; acrocallosal syndromes; acrocallosal syndrome, Schinzel type; hallux duplication, postaxial polydactyly, and absence of corpus callosum; Schinzel acrocallosal syndrome; Schinzel syndrome 1
Parent terms: is a digenic disease; is a syndrome; is a Agenesis of Corpus Callosum
Child terms with annotated genes: Joubert Syndrome 12 (1)
Evidence codes: ISO sequence orthology; ISS sequence or structural similarity

Genes annotated directly (4):
- Cep41 (centrosomal protein 41): ISO from ClinVar PMID:22246503
- Foxg1 (forkhead box G1): ISO from CTD PMID:18627055
- Kif7 (kinesin family member 7): ISO from OMIM; ISO from ClinVar PMID:16199547; ISO from CTD PMID:21552264; 3 more
- Shh (sonic hedgehog signaling molecule): ISO from ClinVar PMID:25741868
